Organism: Caenorhabditis elegans
Source: Alliance of Genome Resources disease annotations
Evidence codes: IEA electronic annotation

Associated genes (1):
- T02H6.11 (Cytochrome b-c1 complex subunit 7): implicated via orthology, IEA based on UQCRB (Hsa)

Disease: mitochondrial complex III deficiency nuclear type 3
A mitochondrial complex III deficiency that has material basis in homozygous mutation in the UQCRB gene on chromosome 8q22.
Identifier: DOID:0080112
Synonyms: MC3DN3
Parent terms: is a mitochondrial complex III deficiency
